# Sushi SCR CCP

Organism: Homo sapiens
Source: Enrichr library Pfam InterPro Domains
Set type: genes whose proteins contain a domain or belong to a family
Resource: ftp://ftp.ebi.ac.uk/pub/databases/interpro/

Genes (50):
C7, CR1, PAPPA2, SUSD2, PAPPA, CFHR1, BCAN, C1R, F13B, APOH, SEZ6, CSMD1, SEZ6L2, C1S, CFHR3, MASP2, FBLN7, IPR000436, NCAN, VCAN, CD46, CSMD3, MASP1, IL2RA, SNED1,
SVEP1, CFHR2, PAMR1, CR1L, GABBR1, CR2, CFH, CFB, CD55, SUSD1, SRPX, SRPX2, SELL, SEZ6L, SELE, HP, SUSD4, C4BPA, C2, C6, TPO, SUSD6, CFHR5, C4BPB, CSMD2
